Organism: Homo sapiens
Source: miEAA, miRBase Seed family mature

microRNAs (1):
- hsa-miR-7112-5p

microRNA set: CGGGCAG
